Disease: pathologic nystagmus
Species: Danio rerio
Database: Alliance of Genome Resources disease annotations
Description: Involuntary movements of the eye that are divided into two types, jerk and pendular. Jerk nystagmus has a slow phase in one direction followed by a corrective fast phase in the opposite direction, and is usually caused by central or peripheral vestibular dysfunction. Pendular nystagmus features oscillations that are of equal velocity in both directions and this condition is often associated with visual loss early in life. (Adams et al., Principles of Neurology, 6th ed, p272)
Identifier: DOID:9650
Synonyms: conjugate nystagmus; convergence nystagmus; Fatigable Positional Nystagmus; Horizontal Nystagmus; Jerk Nystagmus; Multidirectional Nystagmus
Parent terms: is a ocular motility disease
Child terms with annotated genes: episodic ataxia type 2 (2); congenital nystagmus (13)
Evidence codes: TAS traceable author statement

Associated genes (1):
- lhx2b (LIM homeobox 2b): implicated, TAS (tv42z) PMID:28632848

Further genes annotated to more specific terms (14):
- ahr1a (aryl hydrocarbon receptor 1a)
- ahr1b (aryl hydrocarbon receptor 1b)
- cacna1aa (calcium voltage-gated channel subunit alpha1 Aa)
- cacna1ab (calcium voltage-gated channel subunit alpha1 Ab)
- fgf14 (fibroblast growth factor 14)
- frmd7 (FERM domain containing 7)
- gpr143 (G protein-coupled receptor 143)
- myo7aa (myosin VIIAa)
- myo7ab (myosin VIIAb)
- pax6a (paired box 6a)
- pax6b (paired box 6b)
- robo1 (roundabout, axon guidance receptor, homolog 1 (Drosophila))
- slc38a8a (solute carrier family 38 member 8a)
- slc38a8b (solute carrier family 38 member 8b)
